Organism: Homo sapiens
Source: ChEA3 tissue library, lymphatic
Content: genes co-expressed with the factor in samples of this tissue

Co-expressed genes (300):
CIITA WDFY4 RP11-192H23.4 SRRM2 PRAG1 MICAL3 NPAP1P4 LENG8 FMNL3 TLE3 TNK2 LARGE2 PDLIM1P1 C15orf40 EP400 KMT2D FP325331.1 SLC38A9 CTB-133G6.1 RAPGEF1 PRRC2B LRRC37A4P RHBDF2 NPAP1P6 IKZF3
FSCN2 HNRNPA1P49 SBF1 SETD1B ANKMY1 PIK3C2B PRKD2 CARNS1 MTCO1P51 FAM53B CD74 ZBTB12BP KMT2B UNKL RP11-553L6.3 CA15P1 ELK2AP RP11-815I9.3 ITPR1 RP11-564A8.4 TTN ADAM28 CLIP2 FBRS ALOX12
ANKRD11 SIDT2 ATP2A3 SLC22A20P PLEKHG7 RP11-520B13.8 JADE2 AHCYP5 CD37 BCL9L DNHD1 PAX5 ARID1B BTBD6P1 TMEM131 KCNH8 LINGO3 MTCO1P54 PTBP1P OR52P1 RP11-81A1.8 WASH5P NLRC5 SHISA8 PHRF1
ZBTB12 GRIN3B SIPA1L3 FGD2 RHEBP3 PLXNA3 ABHD17AP5 LRRC18 DGKD MS4A4E BRD4 U51561.1 BBS5 HLA-DQA1 TEP1 PCSK7 HCG4P11 PLEC RP11-159H10.4 BICRA GGA2 AKNA FBRSL1 TNFRSF13C DOT1L
AP000769.1 ZRSR2P1 MYO9B MLLT6 CTA-150C2.20 MAP3K14 ARID1A TRIM56 ZNF469 SAMD11P1 RNF44 NCOR2 DNM2 PRRC2A HNRNPA1P70 ZDHHC4P1 AC083862.6 MYO18A MORN1 ARHGEF18 RAB11FIP4 SETD1A RPL9P33 FCHSD2 PLD4
OR2T35 VMAC INPP5D SF1 SLC7A5P2 SMG1 CIC PRSS53 DBNL ATXN2L IL9RP3 ARHGAP45 HIP1R TRRAP SCAND2P OR52B6 SPDYE16 RP4-800G7.3 POLR2J3 FZR1 BLOC1S6 DEPDC5 MORC4 PCNX3 MAP4K2
LPAR5 FMNL1 METTL21A REXO1 RP11-104C4.4 SEL1L3 RP4-733B9.1 RNASE10 PARVG FTOP1 PPP6R1 NRIP2 SMG1P1 STAT6 POLM ARHGEF1 PRRT3 ZNF865 NSUN5P1 RPL41P2 KRT8P43 DENND4B DMWD RP11-555K12.2 SIGLEC29P
COL19A1 NPIPB4 KDM4B OR2T34 CTD-2666L21.2 CHRNG ZC3H4 ICOSLG OR5C1 RP11-584P21.4 MARF1 STKLD1 PRADC1P1 AC087163.2 L3MBTL1 AVPR2 GRK6P1 KRTAP4-16 GAPDHP54 FAM168A ZNF646 TBPL2 POU2AF1 NEK6 RP11-330H6.5
YBX2P1 SPDYE10 TMC8 KDM2B LRCH3 MTND2P9 DDX17 MS4A1 CRB2 SLC25A2 ZNF783 RP11-49E18.1 TRAK1 IGHEP1 RP11-144O23.8 STAG3L5P FBXO46 AMPD3 TBC1D27P ALG1L13P RP1-315G1.1 DNAH1 SYNGR1 LYL1 RABEP2
TMEM86B ZNF587P1 DENND3 OGA CPNE5 TRIM41 CBFA2T3 AD000091.3 SNX18P25 MAPKAPK5 BLK OR2T3 ZC3H18 HLA-DOA SPDYE3 AC022182.2 BTN2A2 PTPN2P1 RP11-512N21.1 CTC-281F24.3 KRT18P5 TCF3 PARP15 RP11-747H12.4 TTC34
LFNG SOX10 CDK13 PSD4 ITSN2 DOCK8 CACTIN OGG1 ZNF814 SLC2A11 SYNE3 STX7 RP11-420K14.9 RELT SIDT1 MYCBP2 KRT18P57 SNX22 IGLV1-62 MKNK2 RP11-206L10.2 OR52N4 HNRNPUP1 TEX9 RFX1
ELOCP31 AP002381.2 RAVER1 PKD1P1 TBC1D22A SHISAL2A DCAF15 IQCN ZC3H12D FCRL1 CICP24 ARHGEF2 USP6NL CEP250 HLA-DQB1 SETBP1 SLC12A3 RP11-11M20.2 MTCO3P1 TUBGCP6 CD22 BCAS4 BMP6P1 BNIP3P26 APC2

Transcription factor: PRR12 (proline rich 12)
